# KLF1 (KLF transcription factor 1)

Organism: Homo sapiens
Source: TFLink, small-scale evidence

Targets (2):
- HBB (hemoglobin subunit beta): inferred by curator [TRRUST]; PMID 21539536, 29087512
- IL12B (interleukin 12B): chromatin immunoprecipitation assay, inferred by curator [ReMap, TRRUST]; PMID 29087512, 14976188, 29126285
